Organism: Arabidopsis thaliana
Source: Gene Ontology annotations
Aspect: molecular function
Evidence codes: IGI genetic interaction

Genes annotated directly (2):
- SRT1 (sirtuin 1): enables, IGI with SRT2 PMID:29298835
- SRT2 (sirtuin 2): enables, IGI with EIN3 PMID:29298835

GO term: histone H3K9 acetyltransferase activity
Catalysis of the reaction: acetyl-CoA + histone H3 L-lysine (position 9) = CoA + histone H3 N6-acetyl-L-lysine (position 9).
Identifier: GO:0043992
Synonyms: histone acetylase activity (H3-K9 specific); histone acetyltransferase activity (H3-K9 specific); histone H3-K9 acetyltransferase activity; histone lysine N-acetyltransferase activity (H3-K9 specific)
Parent terms: is a histone H3 acetyltransferase activity
